Organism: Homo sapiens
Source: SignatureDB (Staudt laboratory)

Genes (39):
BATF, BCL2A1, BCL2L1, BIRC3, CCL22, CCR7, CD40, CD44, CD83, CNTRL, CXCL10, CXCL9, DUSP2, EBI3, ELL2, RIPOR2, GADD45B, ICAM1, ID2, INSIG1, IRF4, LOC283663, LTA, MARCKS, MIR155HG, NAMPT, NCF2, NUCLEOLIN, NFKB1, NFKB2, NFKBIA, NFKBIE, PIM1, RASGRP1, RELB, SMARCA2, TNF, TNFAIP3, TRAF1

Gene list: NFKB UP BOTHOCILY3ANDLY10
